Organism: Homo sapiens
Source: Harmonizome dataset CTD Gene-Chemical Interactions
Set type: chemical
Association: gene-chemical associations by manual literature curation
Measurement: association by literature curation

Genes (13):
- BID (BH3 interacting domain death agonist)
- CASP3 (caspase 3)
- CASP8 (caspase 8)
- CYP2E1 (cytochrome P450 family 2 subfamily E member 1)
- FAS (Fas cell surface death receptor)
- GSTA2 (glutathione S-transferase alpha 2)
- GSTA3 (glutathione S-transferase alpha 3)
- GSTM1 (glutathione S-transferase mu 1)
- GSTM2 (glutathione S-transferase mu 2)
- IL5 (interleukin 5)
- IL5RA (interleukin 5 receptor subunit alpha)
- RARG (retinoic acid receptor gamma)
- SLC1A5 (solute carrier family 1 member 5)

Gene set: Thiazoles
An azole in which the five-membered heterocyclic aromatic skeleton contains a N atom and one S atom. (Chemical Entities of Biological Interest Ontology, CHEBI_48901)
Link: http://ctdbase.org/detail.go?type=chem&acc=D013844
